Organism: Rattus norvegicus
Source: Gene Ontology annotations
Aspect: biological process
Evidence codes: ISO sequence orthology

Genes annotated directly: acts upstream of or within, ISO (5):
- Bbs10 (Bardet-Biedl syndrome 10)
- Naglu (N-acetyl-alpha-glucosaminidase)
- Cfh (complement factor H)
- Gnat2 (G protein subunit alpha transducin 2)
- Ndp (norrin cystine knot growth factor NDP)

GO term: cone retinal bipolar cell differentiation
The process in which a relatively unspecialized cell acquires the specialized features of a cone retinal bipolar cell.
Identifier: GO:1904390
Synonyms: cone bipolar cell differentiation; retinal cone bipolar cell differentiation
Parent terms: is a retinal bipolar neuron differentiation
